# positive regulation of RNA splicing

Organism: Aspergillus nidulans FGSC A4
Source: Gene Ontology annotations
Aspect: biological process
Evidence codes: IEA electronic annotation; ISS sequence or structural similarity

Any process that activates or increases the frequency, rate or extent of RNA splicing.

Genes annotated directly (2):
- cwc2 (protein cwc2): involved in, ISS
- ANIA_02973 (DEAD/DEAH box helicase): involved in, IEA

Identifier: GO:0033120
Parent terms: is a positive regulation of gene expression; is a regulation of RNA splicing
Regulates: positively regulates RNA splicing
